Organism: Homo sapiens
Source: singleCellBase
Tissue: Blood

Markers, PMID 31270458 (2):
CD79A DNTT

Cell type: Preb2, Blood
Papers: Somatic mutations and cell identity linked by Genotyping of Transcriptomes
